Organism: Homo sapiens
Source: miEAA, NPInter mature

microRNAs (2):
hsa-miR-539-3p, hsa-miR-377-3p

microRNA set: CTD-2162K18.3
